Curated Gene Ontology annotations of one organism
Evidence codes: ISS sequence or structural similarity

RNA-templated viral transcription (biological process, GO:0039696)
- N (Nucleoprotein): involved in, ISS
- L (RNA-directed RNA polymerase L): involved in, ISS

negative stranded viral RNA replication (biological process, GO:0039689)
- N: involved in, ISS
- L: involved in, ISS

Organism: Mammarenavirus oliverosense
